# nuclear exosome (RNase complex)

Organism: Gallus gallus
Source: Gene Ontology annotations
Aspect: cellular component
Evidence codes: IBA biological aspect of ancestor; IEA electronic annotation

A ribonuclease complex that has 3-prime to 5-prime processive and distributive hydrolytic exoribonuclease activity and endoribonuclease activity, producing 5-prime-phosphomonoesters. Participates in a multitude of cellular RNA processing and degradation events preventing nuclear export and/or translation of aberrant RNAs. Restricted to processing linear and circular single-stranded RNAs (ssRNA) only. RNAs with complex secondary structures may have to be unwound or pre-processed by co-factors prior to entering the complex, esp if the 3-prime end is structured.

Genes annotated directly (6):
- DIS3 (DIS3 homolog, exosome endoribonuclease and 3'-5' exoribonuclease): part of, IBA; IEA
- EXOSC10 (exosome component 10): part of, IEA; IBA
- EXOSC2 (exosome component 2): part of, IBA; IEA
- EXOSC3 (exosome component 3): part of, IBA; IEA
- NVL (nuclear VCP-like): colocalizes with, IEA
- SKIV2L2 (Ski2 like RNA helicase 2): colocalizes with, IEA

Genes annotated directly: part of, IBA (4):
EXOSC5, EXOSC8, EXOSC6, EXOSC1

Identifier: GO:0000176
Synonyms: eukaryotic exosome multienzyme ribonuclease complex; nuclear exosome (ribonuclease complex); nuclear exosome multienzyme ribonuclease complex
Parent terms: is a exosome (RNase complex); is a nuclear protein-containing complex; part of nuclear lumen
